Organism: Sus scrofa
Source: Gene Ontology annotations
Aspect: molecular function
Evidence codes: IEA electronic annotation; ISS sequence or structural similarity

Genes annotated directly (1):
- TBXAS1 (thromboxane A synthase 1): enables, IEA; ISS

Genes annotated directly: enables, IEA (4):
ALOX15, CYP1A1, CYP1A2, PTGIS

GO term: hydroperoxy icosatetraenoate dehydratase activity
A hydroperoxy icosatetraenoate = an oxoicosatetraenoate + H2O.
Identifier: GO:0106256
Parent terms: is a hydro-lyase activity
